Organism: Caenorhabditis elegans
Source: Alliance of Genome Resources disease annotations
Evidence codes: IEA electronic annotation

Associated genes (2):
- ctns-1 (Cystinosin homolog): implicated via orthology, IEA based on ERS1 (Sce)
- cogc-4 (Conserved oligomeric Golgi complex subunit 4): implicated via orthology, IEA based on COG4 (Hsa)

Disease: congenital disorder of glycosylation type IIj
A congenital disorder of glycosylation type II that has material basis in an autosomal recessive mutation of the COG4 gene on chromosome 16q22.1.
Identifier: DOID:0070262
Synonyms: carbohydrate deficient glycoprotein syndrome type IIj; CDG2J; CDG IIj; CDGIIj; CDG syndrome type IIj; COG4-CDG
Parent terms: is a congenital disorder of glycosylation type II; is a autosomal recessive disease
